negative regulation of PERK-mediated unfolded protein response
Xenopus laevis, Gene Ontology annotations

Any process that stops, prevents or reduces the frequency, rate or extent of the PERK-mediated unfolded protein response.

Identifier: GO:1903898
Synonyms: down regulation of endoplasmic reticulum unfolded protein response; PERK signaling; down regulation of PERK branch of UPR; down regulation of PERK-mediated unfolded protein response; down regulation of PKR-like ER kinase signal transduction; down regulation of UPR signaling by PERK stress sensor; down-regulation of endoplasmic reticulum unfolded protein response; PERK signaling
Parent terms: is a negative regulation of endoplasmic reticulum unfolded protein response; is a regulation of PERK-mediated unfolded protein response
Regulates: negatively regulates PERK-mediated unfolded protein response
Aspect: biological process
Evidence codes: ISS sequence or structural similarity

Genes annotated directly (2):
- atad3a.S (ATPase family, AAA domain containing 3A S homeolog): acts upstream of or within, ISS
- atad3a.L (ATPase family, AAA domain containing 3A L homeolog): acts upstream of or within, ISS
